GO term: supraspliceosomal complex
Species: Macaca mulatta
Database: Gene Ontology annotations
Description: Multicomponent complex of RNA and proteins that is composed of four active spliceosomes, termed native spliceosomes, connected to each other by the pre-mRNA. The supraspliceosome is the nuclear machine where the pre-mRNA processing takes place, like the 5'-end capping, 3'-end cleavage, splicing and editing.
Identifier: GO:0044530
Synonyms: supraspliceosome complex
Parent terms: is a spliceosomal complex
Aspect: cellular component
Evidence codes: IEA electronic annotation

Genes annotated directly (2):
- UPF1 (UPF1 RNA helicase and ATPase): part of, IEA
- ADAR (adenosine deaminase RNA specific): part of, IEA
